# FK506 binding (GO:0005528)

Organism: Homo sapiens
Source: miEAA, GO Annotations indirect mature

microRNAs (212):
hsa-miR-8080 hsa-miR-15b-5p hsa-miR-16-5p hsa-miR-6816-3p hsa-miR-6130 hsa-miR-6832-3p hsa-miR-4739 hsa-miR-4270 hsa-miR-181d-5p hsa-miR-6776-5p hsa-miR-5582-3p hsa-miR-93-5p hsa-miR-3612 hsa-miR-99a-5p hsa-miR-5197-5p hsa-miR-4496 hsa-miR-3613-3p hsa-miR-6822-5p hsa-miR-4443 hsa-miR-708-5p hsa-miR-4787-5p hsa-miR-24-3p hsa-miR-1253 hsa-miR-4282 hsa-miR-6849-3p
hsa-miR-660-3p hsa-miR-28-5p hsa-miR-374b-5p hsa-miR-377-5p hsa-miR-1343-3p hsa-miR-6838-5p hsa-miR-204-5p hsa-miR-6864-3p hsa-miR-15a-5p hsa-miR-3915 hsa-miR-6780b-5p hsa-miR-3664-3p hsa-miR-3202 hsa-miR-6133 hsa-miR-6876-5p hsa-miR-6830-5p hsa-miR-455-3p hsa-miR-650 hsa-miR-548c-3p hsa-miR-324-5p hsa-miR-200c-3p hsa-miR-4476 hsa-miR-3675-3p hsa-miR-218-5p hsa-miR-4671-5p
hsa-miR-328-3p hsa-miR-6852-5p hsa-miR-4755-5p hsa-miR-367-3p hsa-miR-23b-5p hsa-miR-3125 hsa-miR-93-3p hsa-miR-623 hsa-miR-132-3p hsa-miR-6742-3p hsa-miR-6754-5p hsa-miR-6829-3p hsa-miR-6791-3p hsa-miR-4261 hsa-miR-1250-3p hsa-miR-3150b-3p hsa-miR-765 hsa-miR-34a-5p hsa-miR-197-3p hsa-miR-4756-5p hsa-miR-889-3p hsa-miR-5011-5p hsa-miR-550b-2-5p hsa-miR-6750-5p hsa-miR-4710
hsa-miR-3190-5p hsa-miR-513a-3p hsa-miR-22-3p hsa-miR-3139 hsa-miR-4666a-5p hsa-miR-4779 hsa-miR-200b-3p hsa-miR-363-3p hsa-miR-4740-5p hsa-miR-92a-3p hsa-miR-6086 hsa-miR-211-5p hsa-miR-577 hsa-miR-543 hsa-miR-548s hsa-miR-6516-5p hsa-let-7c-5p hsa-miR-374a-5p hsa-miR-375-3p hsa-miR-4271 hsa-miR-103a-3p hsa-miR-744-5p hsa-miR-151a-5p hsa-miR-23a-5p hsa-miR-92b-3p
hsa-miR-2467-3p hsa-miR-195-5p hsa-miR-3169 hsa-miR-5690 hsa-miR-429 hsa-miR-497-5p hsa-miR-4519 hsa-miR-369-3p hsa-miR-6859-5p hsa-miR-6878-5p hsa-miR-155-5p hsa-miR-6499-3p hsa-miR-5006-3p hsa-miR-6752-5p hsa-miR-1249-5p hsa-miR-7515 hsa-miR-4441 hsa-miR-1910-3p hsa-miR-424-5p hsa-miR-5186 hsa-miR-99b-3p hsa-miR-513c-3p hsa-miR-873-3p hsa-miR-4537 hsa-miR-548ar-3p
hsa-miR-6129 hsa-miR-1243 hsa-miR-4725-3p hsa-miR-4272 hsa-miR-451b hsa-miR-3925-5p hsa-miR-335-5p hsa-miR-4262 hsa-miR-6842-5p hsa-miR-548az-3p hsa-miR-6797-5p hsa-miR-512-5p hsa-miR-505-5p hsa-miR-3606-3p hsa-miR-3124-3p hsa-miR-3926 hsa-miR-1281 hsa-miR-181a-5p hsa-miR-5681a hsa-miR-877-3p hsa-miR-5692b hsa-miR-1321 hsa-miR-4485-5p hsa-miR-3166 hsa-miR-181b-5p
hsa-miR-511-5p hsa-miR-32-5p hsa-miR-4274 hsa-miR-151b hsa-miR-320a-3p hsa-miR-100-5p hsa-miR-484 hsa-miR-33a-3p hsa-miR-7977 hsa-miR-6127 hsa-miR-128-3p hsa-miR-433-3p hsa-miR-137-3p hsa-miR-939-3p hsa-miR-615-3p hsa-miR-548f-3p hsa-miR-548e-3p hsa-miR-3928-3p hsa-miR-4684-5p hsa-miR-1277-5p hsa-miR-760 hsa-miR-302c-5p hsa-miR-1827 hsa-let-7b-5p hsa-miR-541-5p
hsa-miR-4510 hsa-miR-98-5p hsa-miR-6783-3p hsa-miR-6511a-5p hsa-miR-410-3p hsa-miR-3654 hsa-miR-6835-3p hsa-miR-5680 hsa-miR-423-5p hsa-miR-18a-3p hsa-miR-6783-5p hsa-miR-4786-5p hsa-miR-124-3p hsa-miR-7106-5p hsa-miR-21-5p hsa-miR-23a-3p hsa-miR-149-5p hsa-miR-106a-3p hsa-miR-6077 hsa-miR-181c-5p hsa-miR-561-5p hsa-miR-145-5p hsa-miR-539-5p hsa-miR-548a-3p hsa-miR-5692c
hsa-miR-26b-5p hsa-miR-510-5p hsa-miR-7110-5p hsa-miR-25-3p hsa-miR-3916 hsa-miR-3672 hsa-miR-4257 hsa-miR-6771-3p hsa-miR-5589-5p hsa-miR-143-3p hsa-miR-6760-5p hsa-miR-4784
